# 3-methylcholanthrene BOSS

Organism: Homo sapiens
Source: Enrichr library DSigDB
Set type: genes related to a drug: targets, kinase assay hits, perturbation signatures and literature links
Resource: http://tanlab.ucdenver.edu/DSigDB/DSigDBv1.0/

Genes (21):
- SLC52A2 (solute carrier family 52 member 2)
- ESR1 (estrogen receptor 1)
- MASP1 (MBL associated serine protease 1)
- KRT6B (keratin 6B)
- CYP2B6 (cytochrome P450 family 2 subfamily B member 6)
- CYP2C8 (cytochrome P450 family 2 subfamily C member 8)
- MAPT (microtubule associated protein tau)
- MIA3 (MIA SH3 domain ER export factor 3)
- AURKB (aurora kinase B)
- NFE2L2 (NFE2 like bZIP transcription factor 2)
- AR (androgen receptor)
- PPIG (peptidylprolyl isomerase G)
- HLP (hyperkeratosis lenticularis perstans)
- CYGB (cytoglobin)
- AHR (aryl hydrocarbon receptor)
- HSPB1 (heat shock protein family B (small) member 1)
- THRB (thyroid hormone receptor beta)
- MAPK3 (mitogen-activated protein kinase 3)
- GYPE (glycophorin E (MNS blood group))
- SLC25A20 (solute carrier family 25 member 20)
- HSD17B6 (hydroxysteroid 17-beta dehydrogenase 6)
